Relations of Homo sapiens RAD9A in curated interaction databases, through Pathway Commons

RAD9A interacts with ABL1 (BioGRID/HPRD) [PMID 11971963]; AR (BioGRID/HPRD) [PMID 14966297]; ATAD5 (HPRD) [PMID 15983387]; ATM (HPRD) [PMID 12709442]; ATR (BioGRID) [PMID 18162465]; ATRX (BioGRID) [PMID 23329831]; BCL2 (BioGRID/HPRD) [PMID 10620799, 18794804]; BCL2L1 (BioGRID) [PMID 10620799, 16189514]; BRCA1 (IntAct/BioGRID) [PMID 29656893]; CAD (BioGRID) [PMID 15326225]; CDK1 (BioGRID) [PMID 12734188]; CHEK2 (HPRD) [PMID 12049741]; CLSPN (IntAct/BioGRID/HPRD) [PMID 12766152, 20424596, 22732499]; COPS5 (BioGRID) [PMID 17583730]; CSNK2A1 (BioGRID) [PMID 20545769]; CSNK2A2 (BioGRID) [PMID 20545769]; CSNK2B (BioGRID) [PMID 20545769]; DNAJC7 (BIND/BioGRID/HPRD) [PMID 11573955]; DNMT1 (BioGRID) [PMID 20940144]; E2F1 (BIND) [PMID 12808131]; FEM1B (BioGRID) [PMID 19330022]; FEN1 (BioGRID) [PMID 16216273, 19535328]; HDAC1 (BioGRID/HPRD) [PMID 10846170]; HUS1 (BIND/IntAct/DIP/BioGRID/HPRD) [PMID 9872989, 10359610, 10777662, 10852904, 11340080, 11573955 and 16 more]; HUS1B (IntAct/BioGRID/HPRD) [PMID 11944979, 14611806, 28514442, 33961781].
RAD9A interacts with ITSN2 (HPRD) [PMID 12766152]; LIG1 (BioGRID/HPRD) [PMID 15871698]; MAX (BIND) [PMID 12808131]; MLH1 (HPRD) [PMID 18842633]; MSH2 (BioGRID) [PMID 20188637]; MSH3 (BioGRID) [PMID 20188637]; MSH6 (BioGRID) [PMID 20188637]; MUTYH (BioGRID) [PMID 25127721, 26312135]; MYC (BIND) [PMID 12808131]; NEIL1 (BioGRID) [PMID 17395641]; NR3C1 (BioGRID) [PMID 14966297]; OGG1 (BioGRID) [PMID 19615952]; PCNA (DIP/BioGRID) [PMID 12400013]; POLB (BioGRID/HPRD) [PMID 15314187]; PRKCE (BioGRID) [PMID 12628935]; PRKN (BioGRID) [PMID 35256949, 35509820]; PRPF40A (BioGRID) [PMID 35271311]; RAD1 (IntAct/DIP/BioGRID/HPRD) [PMID 9872989, 10359610, 10777662, 10852904, 11340080, 11572977 and 16 more]; RAD17 (IntAct/BioGRID/HPRD) [PMID 10884395, 11572977, 11907025, 12578958, 14611806, 19535328 and 4 more]; RAD9B (HPRD) [PMID 14500360]; RFC2 (BioGRID/HPRD) [PMID 11907025, 35271311]; RFC3 (BioGRID/HPRD) [PMID 11907025, 35271311]; RFC4 (BioGRID/HPRD) [PMID 11907025, 35271311]; RFC5 (BioGRID/HPRD) [PMID 11907025, 20545769, 35271311]; RHNO1 (BioGRID) [PMID 21659603, 25602520, 31776186].
RAD9A interacts with RPA1 (BIND/BioGRID/HPRD) [PMID 15897895, 18936170]; RPA2 (BIND/BioGRID) [PMID 15897895]; SETMAR (BioGRID) [PMID 20457750]; SF3B3 (IntAct/BioGRID) [PMID 21900206]; SIRT6 (BioGRID) [PMID 26063178]; TDG (BioGRID) [PMID 17855402]; TLK1 (BioGRID) [PMID 24376897]; TOP3B (BioGRID) [PMID 35748872]; TOPBP1 (IntAct/DIP/BioGRID/HPRD) [PMID 11395493, 12734188, 12941802, 17006541, 17575048, 20545769 and 7 more]; TP53BP1 (IntAct/BioGRID) [PMID 29656893]; TRIM25 (BioGRID) [PMID 29117863]; TWNK (IntAct/BioGRID) [PMID 26496610]; WRN (BioGRID) [PMID 22002307].
RAD9A is in a complex with APEX1 (CORUM) [PMID 17426133]; FEN1 (CORUM) [PMID 15556996]; HUS1 (IntAct/CORUM) [PMID 9872989, 11340080, 11572977, 11907025, 12578958, 14681455 and 6 more]; LIG1 (CORUM) [PMID 15871698]; POLB (CORUM) [PMID 15314187]; RAD1 (IntAct/CORUM) [PMID 9872989, 11340080, 11572977, 11907025, 12578958, 14681455 and 6 more]; RAD17 (CORUM) [PMID 11572977, 12578958]; RFC2 (CORUM) [PMID 11572977, 12578958]; RFC3 (CORUM) [PMID 11572977, 12578958]; RFC4 (CORUM) [PMID 11572977, 12578958]; RFC5 (CORUM) [PMID 11572977, 12578958]; RHNO1 (CORUM) [PMID 25602520].